HEATR5B
Homo sapiens, miEAA, miRTarBase mature

microRNAs (2):
- hsa-miR-335-5p
- hsa-miR-140-3p
